# Wdb-protein phosophatase 2a complex (WDB-PP2A)

Organism: Drosophila melanogaster
Source: FlyBase gene groups

Members (3):
- mts (microtubule star)
- Pp2A-29B (Protein phosphatase 2A at 29B)
- wdb (widerborst)

Identifier: FBgg0000907
Parent terms: subgroup of Protein phosophatase 2a complexes (PP2A)
